Gene list: Absent B Cells MP:0008071
Species: Mus musculus
Database: Enrichr library MGI Mammalian Phenotype Level 4 2024
Set type: genes associated with a phenotype
Resource: http://www.informatics.jax.org/

Genes (10):
- Ighm (immunoglobulin heavy constant mu)
- Rag1 (recombination activating 1)
- Prkdc (protein kinase, DNA activated, catalytic polypeptide)
- Ikzf1 (IKAROS family zinc finger 1)
- Spi1 (Spi-1 proto-oncogene)
- Bcl11a (BCL11 transcription factor A)
- Jak3 (Janus kinase 3)
- Tcf3 (transcription factor 3)
- Col7a1 (collagen, type VII, alpha 1)
- Cd79b (CD79B antigen)
